Endometrial progenitor cell, Endometrium, Endometrial Cancer
Homo sapiens, CellMarker 2.0

Papers: Increased expression of importin13 in endometriosis and endometrial carcinoma. Medical science monitor : international medical journal of experimental and 2012 (PMID 22648251)
Tissue: Endometrium
Condition: Endometrial Cancer

Marker genes (1):
- IPO13 (importin 13): experiment (PMID 22648251)
